# bcd (bicoid)

Organism: Drosophila melanogaster
Source: ChIP-Atlas target genes
Method: ChIP-seq peaks within 1 kb of the transcription start site, averaged over public experiments; at most 1,000 genes are listed

Genes ranked by mean peak score (1000):
ORY, CG17698, CG12679, CG4702, Gnpnat, CG18063, CG13713, run, CG2218, CG15533, SNCF, CG14111, CG11018, Ptip, bnk, CG43711, CG32037, Nin, tal-AA, tal-3A, tal-2A, tal-1A, CG13427, CG16815, Lapsyn,
CG13428, hb, CG43725, tld, Sry-alpha, CG42851, eve, CG34224, CG13217, insv, CG13711, bard, zen2, CG13653, Z600, gdl-ORF39, gdl, CG7841, CG43184, Elba2, CREG, slam, KP78b, KP78a, CG8929,
tsg, oc, retn, inaE, numb, Caf1-180, CG12581, milt, CG16813, CG4455, NHP2, Rpn6, ave, mgl, Rad60, EloA, GstD11, CG10035, Ir68a, prage, pds5, Mppe, Nost, siz, fd19B,
seq, Kdm4B, CG17724, SteXh:CG42398, CG15382, CG10581, shn, uif, term, lobo, mRpL4, CG4440, aru, Ufm1, mute, CG5194, dunk, tup, wac, DIP2, inv, pnt, Syx16, HERC2, dpn,
TAF1C-like, MESK2, tou, Rpn1, nullo, SNF4Agamma, Ac78C, Ste12DOR, egr, toc, ctrip, CG14427, mas, tun, CG8249, CG15233, Ubqn, dome, Slimp, p38c, slp1, Su(z)2, Hacl, sca, Gyc76C,
CG42637, Taf4, nej, zen, CheA84a, His4:CG33909, His4:CG33905, His4:CG33903, His4:CG33901, His4:CG33889, His4:CG33887, His4:CG33885, His4:CG33883, His4:CG31611, His3:CG33866, His3:CG33863, His3:CG33860, His3:CG33857, His3:CG33854, His3:CG33851, His3:CG33848, His3:CG33845, His3:CG33842, His3:CG33839, His3:CG33836,
His3:CG33833, His3:CG33815, His3:CG33812, His3:CG33809, His3:CG33806, His3:CG33803, His3:CG31613, His3:CG33830, His3:CG33827, His3:CG33824, His3:CG33821, His3:CG33818, CG15480, Elba1, PDCD-5, MED10, CG12863, CD98hc, kek4, CG2224, CDase, Lasp, Dab, CG43954, CG7271,
CG12420, eIF4A, robo2, galla-1, exu, wake, SKIP, cib, Dscam1, kuk, jigr1, psq, Slh, oaf, Muc30E, Ppa, Iswi, CG33672, Mvk, sisA, pnr, wuho, Top3beta, Ype, CG1662,
ScpX, CG17597, ato, SkpA, Hmt4-20, Edg78E, CG43702, Doa, CG33203, CG4611, CG10674, ASPP, Hsc20, Arp2, CG15876, ush, Svil, M6, Glg1, CG12702, ems, Hsp70Ba, AIMP3, halo, CG18132,
lab, PVRAP, MED23, Gmer, Scsalpha1, fs(1)h, mys, Atpalpha, CG17078, CG12986, wntD, CG8773, Eogt, CG9630, CG13216, Cubn2, CG14130, Sox21b, smo, Sema2a, esg, ey, fax, gnu, Naa20A,
MKP-4, Fbxl7, srp, CG46433, CG42662, dnt, CG13086, N, dib, nanos, CG11779, SdhAL, yellow-e3, spg, Os-C, Apc, D2hgdh, CG15482, sli, so, ebd2, CycT, amos, Atx-1, Socs16D,
CG4570, myo, IntS8, ifc, Egfr, CG3597, rdx, pbl, CG2915, geko, Tsp96F, SppL, CG13751, ana2, spri, Der-1, Atxn7, Pdk1, Su(var)3-9, Set, eIF2gamma, twin, cav, Hsp70Bb, smg,
CG5087, Src64B, HDAC1, E(spl)m4-BFM, RpS4, Elba3, Tango5, l(1)sc, inc, Tmtc3, mago, trbl, CG30389, Scr, T48, ro, PlexB, S6KL, CG30020, CG13689, CG13716, CG33293, Rad23, sim, CG44838,
Su(H), CIAPIN1, px, Smg5, CG2201, CG7884, lmgB, lmgA, CG17834, grh, OtopLa, CG12115, CG12057, CG13921, Axn, eIF2beta, Hsp70Bc, p47, mtd, alpha-Man-IIb, sturkopf, Herc4, Vha55, Snx3, grn,
aqz, hbn, jbug, Rbfox1, Orc2, Kots, CG13917, ND-B14.5B, Ndae1, CG14561, Socs36E, CG12730, His2B:CG33868, ND-20L, CG44038, CSN3, CG11456, Rab14, l(2)34Fd, btl, CG43394, CG42763, CG18540, Tlk, polo,
CG17097, tkv, Rcd5, phtm, CG11593, CG9775, fwd, Sar1, Pgd, rux, MCTS1, sws, Abl, CG30423, CG16896, CG14837, MFS9, ND-PDSW, msl-2, osa, oys, COX7C, CG15696, Alh, CG6966,
His2B:CG33904, His2B:CG33898, His2B:CG33896, His2B:CG33894, His2B:CG33892, His2B:CG33890, mib1, CG6424, CG46315, sta, sktl, BNIP3, CG17681, Pino, ck, CG33679, Meltrin, wech, tna, olf413, sprt, CG7692, vimar, CG30156, CG17002,
tapas, chn, gt, shot, Rfx, Psc, Art2, Orc4, CG12849, CG3434, Creld, jing, ninaB, f-cup, Galphai, atl, raskol, CG34266, ftz, SoxN, CG14795, Rala, Best1, Ugt316A1, Sfxn2,
RpS15, CG4927, htk, retm, frj, sick, kni, Jupiter, CG14710, CG2924, CG2162, wap, Usp2, CG31253, CG31131, PsGEF, ed, Fas1, Ccdc114, Unc-115a, slmo, IPIP, CG34179, CG13465, Gk1,
CG13876, Top2, CG10026, mld, sob, cad, ihog, pyd, Mpcp2, CG43246, pps, Dip-C, RabGGTa, CheB38a, Ance, CycE, Gyf, Ubi-p63E, drongo, beat-IIIc, CG7655, alt, Lsm12a, Chrac-16, eIF3a,
CG1074, ry, CG8960, RpS28a, Mgat2, RpS30, Orc5, Arpc1, kmr, gw, RhoGAP19D, CG1812, pcs, Doc1, RpL13A, CG4849, sdt, spo, Sirup, CG7227, Dpm3, klhl10, SA1, Gas41, Stt3B,
CG11839, FAM21, CG11180, Btk, SdhA, cer, Pka-C1, hoip, Naa30A, CG11409, bun, Rack1, mts, Sms, simj, INPP5E, RhoGEF3, Taf1, Nup98-96, mbc, fkh, cyst, vg, Oatp30B, Srp72,
Septin2, Fancm, CG3548, ATPsynF, CG43072, CG14937, Mabi, Dfd, CheB93a, yellow-e2, Neu2, Snx27, l(1)G0289, Rm62, Inx3, CG34214, Lhr, Bap55, beta-PheRS, CG13625, Pomp, CG6073, Nrt, cic, Rtf1,
CG12054, Wsck, SAK, Cdk12, hrg, PhKgamma, Rho1, CG8414, lov, fy, emb, skd, Sik3, CG42855, CG8654, Acer, CG10979, Hsp70Bbb, trx, peb, bel, Hml, Nedd4, Abd-B, ptc,
bnb, pan, CYLD, CG18269, PSMG1, jar, Rop, Ras64B, tank, Dlg5, CG4970, CG12194, CAH7, insb, PRL-1, frtz, U2af38, Stip1, RpL17, Ptr, btsz, CG8260, 18w, His2A:CG33865, His2A:CG33862,
His2A:CG33850, His2A:CG33847, His2A:CG33844, His2A:CG33841, His2A:CG33838, His2A:CG33835, His2A:CG33832, emc, nonA-l, CG7156, 14-3-3epsilon, Or2a, twi, mam, EndoGI, lace, RpL41, NaCP60E, egl, CG9863, bowl, CG14014, Agpat4, upd1, nht,
Mbs, CG43131, slou, toy, Uck, Su(dx), lectin-22C, CG34290, link, Kap-alpha1, CG14104, Rubicon, Prosbeta5, dgo, mRpL11, HtrA2, speck, pre-lola-G, Liprin-alpha, Nek2, His2A:CG33808, CG42748, bdg, Pak3, Myo31DF,
CG6094, ppk29, eEF5, yata, ATPsyngamma, BobA, disco-r, nemy, CG33229, CG8369, Klp10A, CDK2AP1, NAT1, rho-7, CG8298, RpL23, hts, cnc, CG13531, dan, mRpL35, Mitofilin, SmE, phyl, kay,
CG34132, trh, S, CG2211, sala, CG33170, dpy, Lnk, dock, CG3862, mRpL13, CG10602, Sirt1, fog, DnaJ-H, hng3, CG11050, ast, Sxl, CG10405, gish, uex, Vrp1, mei-S332, CG5888,
Cul1, CG12159, ND-MNLL, Ctl1, CG45089, Pus1, bon, kis, hkb, lola, CG17486, Slu7, Pkc98E, Mfe2, unc-5, RpL3, CG6693, CG13962, Frl, CG13484, RpL30, Plp, plu, PCNA, dve,
sens-2, Ptx1, CG14915, CG9643, GstO1, foi, Miga, CG1440, CG9331, CG9171, CG11362, KLHL18, GCC185, Aldh-III, Diap1, apt, wts, prtp, kug, ovo, Hers, wb, RnrS, CG34231, stl,
CycB, mnb, CheB93b, Pde11, PolI, Asator, CG1958, CG15160, CG4174, CG13380, Sgt1, cdm, ZnT63C, sqh, Lk6, RpS11, RpL8, msn, hh, CG33169, Amun, zf30C, Cyp317a1, caps, CG32795,
Pif1, H15, CG31776, ktub, RhoGAPp190, ytr, gbb, dac, InR, Sap-r, stx, ras, danr, Doc2, CG8155, Arf6, Gp150, ac, Moe, Tim17b2, CG30411, Rap1, Fdx2, Corp, CycG,
Kpc2, Mms19, Kat60, CG7881, BTBD9, Atg8a, SmD3, Oda, CG10576, spir, Vha16-1, tutl, ham, Mdr49, velo, Sbds, Spec2, Dph4, l(3)05822, Dlc90F, dikar, srw, CG1316, CG11583, RanBPM,
Hr39, Nca, fln, CG7646, tara, Rtnl1, Pten, Tm1, crp, CG31626, CG30338, CG1902, vnd, His2B:CG33910, His2B:CG33902, Nsf2, CG15909, Bicra, trn, ref(2)P, Oseg2, gro, Tom, sro, CG13894,
ebd1, Pcf11, Cyp6a22, Obp28a, Nup75, MED9, CG42518, CG43163, Ubr1, pdm2, CG9427, lawc, nudE, PolA1, CG6707, CG46387, Ythdf, Ip6k, bai, blot, tant, Jon65Ai, CG6788, Raf, ph-d,
CG3407, scyl, pkaap, santa-maria, qsm, CG16787, CG14478, alpha-Catr, TAF1B, Invadolysin, Desat1, CG46427, CG17207, CG14502, CG8034, ND-15, CG6962, CG31368, Bsg, baz, for, CG46398, CG17977, Akap200, Mapmodulin,
P5cr-2, gsb, CG9304, CG5823, tll, E(spl)malpha-BFM, dachs, sbb, lbe, Df31, phol, CG3552, vsg, SH3PX1, CG31516, aux, hry, RpL18A, MESR4, ci, CG43658, His4:CG33869, Ilp4, CG9875, CG3500,
MEP-1, His4:CG33881, His4:CG33879, His4:CG33877, CG6885, kibra, CtBP, Syx1A, omd, flfl, Ldh, Galphaq, CG45086, UQCR-Q, Pfrx, jvl, CG6700, Ten-a, Rrp47, CG13000, sqd, CG13784, msi, sna, D,
Clamp, CG6654, CG4210, Vlet, bif, Or85f, GalT1, homer, PAN3, CG32486, bbg, shg, cpa, RpL23A, CG42238, Blimp-1, wg, CG8814, Ifrd1, CG5346, l(2)gl, LanB2, CG42788, anne, lig
